Disease: esophageal cancer
Species: Homo sapiens
Database: GenCC gene-disease validity submissions
Identifier: MONDO:0007576

Shown not to apply (2):
- DCC (DCC netrin 1 receptor): no known disease relationship (unknown, Labcorp Genetics (formerly Invitae)) PMID:25644941
- RNF6 (ring finger protein 6): no known disease relationship (unknown, Labcorp Genetics (formerly Invitae)) PMID:12154016 PMID:28687971
